# TTLL1

Organism: Homo sapiens
Source: miEAA, miRTarBase mature

microRNAs (40):
hsa-miR-6883-5p, hsa-miR-149-3p, hsa-miR-7703, hsa-miR-455-3p, hsa-miR-3122, hsa-miR-544b, hsa-miR-30b-3p, hsa-miR-450a-1-3p, hsa-miR-6780a-5p, hsa-miR-30c-2-3p, hsa-miR-6513-5p, hsa-miR-1273h-5p, hsa-miR-335-5p, hsa-miR-3689a-3p, hsa-miR-3913-5p, hsa-miR-3689c, hsa-miR-550b-2-5p, hsa-miR-3689b-3p, hsa-miR-6499-3p, hsa-miR-6516-5p, hsa-miR-30c-1-3p, hsa-miR-3622a-3p, hsa-miR-6779-5p, hsa-miR-6788-5p, hsa-miR-4728-5p,
hsa-miR-6785-5p, hsa-miR-7106-5p, hsa-miR-1227-3p, hsa-miR-6765-3p, hsa-miR-152-3p, hsa-miR-1825, hsa-miR-6894-5p, hsa-miR-148a-3p, hsa-miR-25-5p, hsa-miR-887-5p, hsa-miR-6799-5p, hsa-miR-148b-3p, hsa-miR-658, hsa-miR-6807-5p, hsa-miR-3622b-3p
